# protein localization to organelle (GO:0033365)

Organism: Drosophila melanogaster
Source: FlyEnrichr library GO Biological Process 2018
Set type: genes annotated to a Gene Ontology biological process

Genes (19):
- Arfrp1 (ADP-ribosylation factor related protein 1)
- Arl1 (ADP ribosylation factor-like 1)
- Arl6 (ADP ribosylation factor-like 6)
- BBS1 (Bardet-Biedl syndrome 1)
- CG9853 (uncharacterized protein)
- GCC185 (GRIP and coiled-coil domain containing 185 kDa)
- hth (homothorax)
- IFT20 (Intraflagellar transport 20)
- INPP5E (Inositol polyphosphate 5-phosphatase E)
- ktub (king tubby)
- Lsd-1 (Lipid storage droplet-1)
- Lst8 (Lst8)
- Obsc (Obscurin)
- Oseg1 (Outer segment 1)
- Oseg4 (Outer segment 4)
- Pi4KIIalpha (Phosphatidylinositol 4-kinase II alpha)
- Rab1 (Rab1)
- rictor (rapamycin-insensitive companion of Tor)
- Tusp (tusp)
